Gene set: Tegmental reticular nucleus
Species: Mus musculus
Database: Enrichr library Allen Brain Atlas
Set type: genes expressed above or below the brain average in a brain structure
Resource: http://www.brain-map.org/

Up-regulated or higher (301):
A1bg, A1cf, Abca7, Abhd11, Abraxas2, Acrbp, Adamdec1, Adamts10, Adamts2, Agr3, Aldh16a1, Ank1, Ankrd33, Ankrd35, Anln, Antkmt, Anxa4, Anxa5, Apba1, Arhgef12, Arl4c, Asb6, Atmin, Atp5f1a, Atp8a2,
Atpsckmt, B3gnt8, Baz2b, Bcan, C10ORF88, C14ORF37, C1ORF233, C1ORF74, C2ORF72, Ca13, Cabp7, Cacng1, Capn1, Carmil2, Ca3, Cd72, Cd99l2, Cdan1, Cdc42bpg, Cdh23, Cdh7, Cenpq, Cept1, Chaf1a, Chrm2,
Cish, Clca2, Clec11a, Cntnap4, Col27a1, Coq7, Cotl1, Crebzf, Crtac1, Csdc2, Ddt, Dennd5a, Deptor, Dgkq, Dip2c, Dixdc1, Dll1, Dnajc9, Dnlz, Duoxa1, Eef1d, Efr3a, Elf4, Elmo1, Elp3,
Emd, Eml2, Ephb3, Eps8l1, Ermp1, Esrrb, Esrrg, Ethe1, Etnk2, Etv3, Etv6, Exog, Fabp3, Fam163a, Fam98c, Fbxo17, Fez2, Fgf15, Fgfr1, Fgfr4, Foxd4, Foxl1, Frmpd4, Fsd1, Fstl1,
Galntl5, Gfod1, Ggct, Glcci1, Glp1r, Glrx5, Gls, Gmps, Gpr137, Gpr37, Gpr75, Gprc5b, Grb7, Grm8, Grn, Hapln4, Hax1, Hdx, Hecw1, Hes7, Hgd, Hgsnat, Hif3a, Hook3, Hoxa4,
Hoxb5, Hrh1, Hsd17b7, Il1rapl2, Insl6, Ints3, Iqcj, Iqsec3, Irx1, Irx2, Itgb5, Kank4, Kat5, Klhl34, Lama1, Lctl, Ldlrap1, Lonp2, Lrp2bp, Lrrc34, Lypla1, Mab21l2, Mark4, Mcm3, Mcrip2,
Mfsd6, Mgarp, Mgat5, Miga1, Mkrn2, Mpp4, Mrap2, Msh6, Msto1, Mthfsd, Myo1c, Myom3, NAT6, Ndst4, Ndufa6, Ndufs8, Nefh, Neu2, Nherf2, Nr1h4, Nsfl1c, Nup210, Oasl2, Odf4, Optn,
Or52d1, Orc3, Osbpl5, Osbpl6, P2ry14, Pacsin2, Paics, Panx2, Paqr8, Pars2, Patz1, Pcbp3, Pcmtd1, Pdcd1, Pde8a, Pdgfrl, Pdlim2, Pex14, Pfdn4, Pfkfb2, Pgghg, Pglyrp2, Phldb2, Pip4p1, Pir,
Pknox1, Plekhg3, Pnma5, Pnpla2, Pnpo, Pou2af3, Pou2f1, Prss42, Prss56, Pttg1ip, Pym1, Qprt, Rab30, Rabepk, Rabl2, Rassf2, Rchy1, Reep5, Rgs6, Rnf115, Rnf19b, Rnf41, Ropn1l, Rorc, Rragb,
Ryk, Scg3, Sclt1, Scnn1g, Sec16b, Sec24a, Sema3e, Sgo2a, Spp1, Sipa1l2, Sirt4, Slc12a3, Slc22a23, Slc25a5, Slc27a4, Slc35b2, Slc36a4, Slc4a3, Slc6a8, Slc7a1, Slco2a1, Slco3a1, Sms, Smtnl2, Snap91,
Snrk, Snrnp25, Sptlc3, St3gal1, St3gal3, St3gal4, St6galnac4, Stxbp1, Suclg1, Taf13, Tagln3, TAS2R7, Tbc1d9b, Tcf12, Tfrc, Tle2, Tmcc2, Tmco1, Tmed4, Tmlhe, Tonsl, Traf5, Trappc5, Trim8, Trip11,
Tsfm, Tshz2, Tssk4, Ttl, Tubgcp3, Upf2, Use1, Usp8, Utrn, Vars1, Vasp, Vps25, Vps37a, Vsnl1, Wwp2, Yif1a, Zcchc17, Zdhhc12, Zfp217, Zfp385b, Zfp521, Zfyve9, ZNF384, ZNF764, Zscan29,
Zyx

Down-regulated or lower (300):
Shroom4, Met, Slc2a9, Msn, Pik3r6, Dnaaf19, Rims3, Spz1, Cacna1g, Polr1f, Kctd13, Celf3, Cabp5, Rbm22, Figla, Lgals4, Thoc1, Hey2, Tmem86a, Stoml3, Senp1, Hexd, Gkn2, Bhlhe23, Slc37a1,
KIAA0040, Cenpk, Guf1, Coch, Srsf7, Serpinc1, Zmym6, Il7r, Mpp7, Shisa7, Pcca, Crygb, Lrrc8b, Rfx4, B3gat2, Vwc2, Csrnp3, Tmem213, Khdrbs2, Bdh2, Ano7, Acr, Lin54, Slc26a9, Arhgap28,
Kirrel3, Galnt13, Snip1, Vangl1, Bpifc, Eya1, Prag1, Cgref1, Sorcs2, Cdhr5, Pter, Ripor2, Krt27, Wnk4, Nr4a3, Tmem163, Zgpat, Igsf9, Frat2, Kctd16, Lepr, Fstl4, Saxo6, Duox1, Cacng3,
Pcdhga8, Dlk2, Dlg2, Drc5, Drp2, Gnb4, Zfp335, ZNF613, Slc28a1, Cib1, Cbln1, Lsm6, Vwa5b1, Nell1, Spats2l, Pde8b, Nipal4, Pcdhgb5, Pgm5, Cadps2, Ccdc57, Gria1, Sh3tc1, Tmem91, Ajap1,
Pramel13, Id4, Ier5l, LOC101928761, Lrguk, C10ORF2, Ticam1, Tmem212, Cpne4, Pde7b, Clec4n, Pdia2, Pfkfb4, Cryzl1, Gal3st2, Hnrnpa2b1, Trappc6a, Tom1l1, Camk1, Ncan, Shisal1, Pnma3, Cdc40, Lypd6, Pde11a,
Umodl1, Orai3, Elovl7, Adad1, Zdhhc2, Hrh3, Samd14, Scube1, Odad2, Nr2f1, C11ORF63, Ptprk, Rbpms, Ankrd45, Pcdh20, Serp2, Adap2, Apoa1, Gins2, Saxo2, Gramd4, Cpne7, Vrk1, Xkr4, Ang,
Csf3r, Gdpd2, Cox18, C2ORF40, Vegfc, Krt4, Trim45, Tmem8b, Astn2, Plpp5, St8sia6, ZNF483, Eya2, Stag3, Pole, Satl1, B9d1, Gjd3, Mrc2, Ptchd3, Fstl5, C11ORF91, Snx18, Necab1, Tmem42,
Mmd2, Tdrd6, Trpc6, Erlin2, Fxyd7, Gpbp1, Cspg4, Plekhh2, Slco2b1, Synpr, Lrrc23, Ttll8, Prkcg, Fsip1, Sycp2, Mis18bp1, Gemin8, Tram1, Cdh4, B3gnt2, Sprr3, Zmat1, Pex7, S100a13, Rgs13,
Pcdhga7, Tnc, Rxfp3, Lhpp, Atr, Serpinb9, Ftmt, Gnai2, Tbccd1, Slc4a5, Cdk5, Noc4l, Cldn17, Lyg2, Rorb, Pdzrn4, Scube2, C3ORF70, Neil2, Zfp580, Ccdc148, Ugt1a1, Cntn4, Ager, Sra1,
Trim65, Doc2b, Unc13b, Nek6, Bag4, Trem2, Acvr2b, Erbin, Ltbr, Rab3c, Rcn1, Lamc2, Nwd1, Zdhhc1, Ptpro, Foxc1, ZNF7, Hk2, Kcnip2, Nat14, Tsnaxip1, C2ORF80, Slc44a5, Inpp5d, Cfap53,
Oprk1, Chmp6, Bmper, Unc5d, Cfap184, Fads2, Gstk1, Syt10, Kcnk5, Msrb3, Rccd1, Wdr27, Adam12, Six6, Adck2, Mfap5, Paqr6, Herc6, Pcdhga9, Pcdhga5, Ap4s1, Ttpal, Ntn1, C2ORF54, Trim40,
Septin8, Gnai1, N4bp2, Calb1, Nnat, Prss46, Siglecl1, Tmem47, Zmynd10, Prrg1, Arl15, Nol4, Sirpa, ZNF502, Insyn2a, Tas2r131, Pwwp3b, Pkd2, Rc3h1, Creb3l4, Stk32a, Hoxd3, Pcdh8, Mtnr1b, Sh3tc2
